Organism: Saccharomyces cerevisiae
Source: TFLink, small- and large-scale evidence

Targets (338):
ACE2, ACL4, ACP1, AFT1, AIM17, AIM19, AIM25, APL6, APQ12, ARE1, ARG1, ARG3, ARG5, ARG8, ARG81, ARO9, ARP9, ASF1, ATC1, ATF1, ATG40, ATG9, ATP15, ATP16, ATP18,
ATP19, ATP25, ATP5, BAT2, BDF2, BDP1, BFR1, BUB1, BUB3, BUD27, BUD8, CAR1, CAR2, CCW12, CDC14, CDC21, CDC5, CDC50, CHS1, CIT1, CLA4, CLB1, CLN1, COX4, COX5A,
COX7, COX8, COX9, CPA1, CRP1, CSI2, CSL4, CSR1, CTS2, CUP9, CWP2, CYC1, DBF2, DBP6, DBP8, DIM1, DIP2, DIP5, DMA2, DML1, DNL4, DNM1, DPS1, DSL1, DXO1,
ECM10, EDC3, EIS1, ELM1, ENP2, ENV11, EPL1, ERB1, ERG11, ERG26, ERG27, ERG6, ERG8, ESC2, ETT1, EXO1, FAA4, FCP1, FPR1, FPR4, FRT1, FSH3, GAD1, GAS2, GAT2,
GCD1, GCD10, GCD11, GLK1, GPI17, GRX2, GSY2, GUA1, GYL1, GYP6, GZF3, HAS1, HIR2, HMF1, HOF1, HRK1, HRP1, HSP104, HSP30, HST3, ICT1, IFM1, IGD1, ILV5, INP54,
IPI3, IRA2, ISF1, KRE29, LAS1, LIF1, LRP1, LSM7, MAG2, MAK32, MAK5, MCH4, MCP1, MDM20, MDM36, MET17, MET4, MET6, MIA40, MIP1, MKK1, MKS1, MMF1, MMR1, MOG1,
MOT2, MRM1, MRPL23, MRPL24, MRX1, MSC6, MSN1, MSN2, MSS1, MTR4, NAN1, NCL1, NDD1, NDE1, NDI1, NDJ1, NET1, NGL2, NOB1, NOC2, NOG1, NOP12, NOP56, NOP7, NRG1,
NSA1, NUC1, OAC1, OCT1, OM14, OPY1, ORC2, ORM2, PAP2, PDR17, PEX25, PEX5, PGA1, PHO80, PIN4, PMP2, PMP3, POB3, POM33, PPM2, PPN1, PRE1, PRM8, PRT1, PSD2,
PST1, PUS4, PWP1, QCR10, QCR8, QCR9, RAD23, RAX1, RBG2, REH1, RFT1, RGI1, RHO5, RIF1, RML2, RNA1, RNH202, RNY1, ROG3, RPB10, RPL14A, RPL17B, RPL19A, RPL23A, RPL23B,
RPL31A, RPL35A, RPL36A, RPL37A, RPL43A, RPL6B, RPN10, RPP1A, RPP1B, RPS13, RPS14A, RPS23B, RPS27B, RPS28B, RPS29B, RPS8A, RRB1, RRP45, RRP7, RSM28, RTP1, SAG1, SAP185, SBE2, SCT1,
SDH2, SDH4, SDS23, SEC12, SED5, SEN54, SFB2, SFH1, SFK1, SGO1, SIL1, SIP4, SIR4, SLH1, SMB1, SNQ2, SOL4, SPC98, SPI1, SPT21, SSE2, SSN3, SSO2, SST2, STB1,
STB6, STF2, STP3, STP4, SUP45, SVF1, SWI1, SYM1, TAF6, TAH11, TAM41, TCD2, TFB2, TFS1, TIM44, TIM50, TIM8, TLD1, TMA10, TOM7, TOS4, TPO2, TPO4, TPS2, TRM1,
TRM2, TRM732, TRX1, TRX2, TSL1, TY1B-DR3, TYR1, UBX6, UFE1, UIP3, UTP14, UTP15, UTP18, UTP9, VHR2, VMA9, VMS1, VPS3, WHI2, WSC3, WTM2, YCK1, YCK3, YDC1, YEH1,
YET1, YET3, YGP1, YHP1, YOP1, YPC1, YPK2, YPK3, YPS3, YRF1-7, YRO2, YTM1, ZPR1

Transcription factor: ARG80 (Arg80p)
